FGF signaling pathway
Rattus norvegicus, PANTHER Pathway, Enrichment Map gene sets

Identifier: P00021
Note: members projected from human orthologs

Genes (62):
Map2k3, Mapk8, Rasa2, Map3k4, Fgfr4, Spry2, Map2k6, Hras, Map3k6, Akt1, Pik3c2b, Mapk9, Mapk14, Frs3, Spry4, Map2k2, Mapk12, Pebp1, Map3k2, Plcg1, Prkcd, Mapk11, Prkcq, Araf, Rac1,
Shc3, Nras, Prkca, Pik3cd, Mapk13, Mapk10, Shc1, Prkcg, Spry1, Map3k3, Rasa1, Prkch, Pik3c2a, Pik3c3, Fgfr3, Pik3cg, Akt3, Map2k7, Prkci, Akt2, Prkcz, Fgfr1, Fgfr2, Sos1, Prkcb,
Ptpn6, Mapk3, Prkce, Mapk1, Raf1, Rac2, Pik3cb, Grap, Frs2, Map2k1, Plcg2, Map2k4
